Organism: Homo sapiens
Source: Harmonizome dataset GO Molecular Function Annotations 2015
Set type: molecular function

Genes (7):
- ARRB2 (arrestin beta 2)
- GNA11 (G protein subunit alpha 11)
- GNAI1 (G protein subunit alpha i1)
- GNAI3 (G protein subunit alpha i3)
- GNAO1 (G protein subunit alpha o1)
- GNAQ (G protein subunit alpha q)
- GNAZ (G protein subunit alpha z)

Gene set: g-protein coupled serotonin receptor binding
Interacting selectively and non-covalently with a metabotropic serotonin receptor. (Gene Ontology, GO_0031821)
Link: http://amigo.geneontology.org/amigo/term/GO:0031821
